GO0043124 negative regulation of i kappab kinase nf kappab cascade
Mus musculus, miEAA, miRWalk GO mature

microRNAs (19):
- mmu-miR-340-5p
- mmu-miR-19b-3p
- mmu-miR-149-5p
- mmu-miR-195a-5p
- mmu-miR-93-5p
- mmu-miR-362-5p
- mmu-miR-146a-5p
- mmu-miR-124-3p
- mmu-miR-7b-5p
- mmu-miR-34a-5p
- mmu-miR-133a-3p
- mmu-miR-758-3p
- mmu-miR-199a-5p
- mmu-miR-181a-5p
- mmu-miR-133a-5p
- mmu-miR-449a-5p
- mmu-miR-9-5p
- mmu-miR-155-5p
- mmu-miR-136-5p
